GO term: small ribosomal subunit
Species: Candida albicans SC5314
Database: Gene Ontology annotations
Description: The smaller of the two subunits of a ribosome.
Identifier: GO:0015935
Synonyms: ribosomal small subunit
Parent terms: is a ribosomal subunit
Child terms with annotated genes: organellar small ribosomal subunit (19); cytosolic small ribosomal subunit (33)
Aspect: cellular component
Evidence codes: IBA biological aspect of ancestor; IEA electronic annotation

Genes annotated directly (3):
- CAALFM_C307390CA (mitochondrial 37S ribosomal protein uS10m): part of, IBA
- CAALFM_CR08400CA (mitochondrial 37S ribosomal protein uS13m): part of, IBA
- RPS18 (40S ribosomal protein uS13): part of, IBA

Genes annotated directly: part of, IEA (12):
CAALFM_C106070WA, CAALFM_C603730CA, CAALFM_CR00460CA, CAALFM_CR04140WA, RPS15, RPS20, RPS21, RPS23A, RPS3, RPS5, RPS9B, YST1

Further genes annotated to more specific terms (42):
CAALFM_C103280WA, CAALFM_C103620CA, CAALFM_C104370CA, CAALFM_C110470WA, CAALFM_C204790CA, CAALFM_C205300CA, CAALFM_C501540WA, CAALFM_C503290CA, CAALFM_C505250CA, CAALFM_C601980CA, CAALFM_C602370CA, CAALFM_C701020CA, CAALFM_CR07760WA, CAALFM_CR08480CA, MRP17, MRP2, MRP21, MRPS9, RDN18, RPS1, RPS10, RPS12, RPS13, RPS14B, RPS16A,
RPS17B, RPS19A, RPS21B, RPS22A, RPS24, RPS25B, RPS26A, RPS27, RPS27A, RPS28B, RPS30, RPS42, RPS4A, RPS7A, RPS8A, RRNS, RSM22
